Set: glycoside
Species: Homo sapiens
Database: Harmonizome dataset GeneRIF Biological Term Annotations
Description: A glycosyl compound resulting from the attachment of a glycosyl group to a non-acyl group RO-, RS-, RSe-, etc. The bond between the glycosyl group and the non-acyl group is called a glycosidic bond. By extension, the terms N-glycosides and C-glycosides are used as class names for glycosylamines and for compounds having a glycosyl group attached to a hydrocarbyl group respectively. These terms are misnomers and should not be used. The preferred terms are glycosylamines and C-glycosyl compounds, respectively. (Chemical Entities of Biological Interest Ontology, CHEBI_24400)
Set type: biological term
Association: gene-biological term associations from literature-supported statements describing functions of genes
Measurement: association by literature curation

Genes (7):
BCL2 GBA1 MAN1B1 DIO3 DIO1 DIO2 CHIT1
